Organism: Homo sapiens
Source: Enrichr library lncHUB lncRNA Co-Expression
Set type: genes whose expression correlates most with the named gene across public RNA-seq samples
Resource: https://amp.pharm.mssm.edu/lnchub/

Genes (100):
DET1, S100PBP, BAHCC1, LINGO3, SLC35E2A, ZMYM3, FBXW8, SYNGAP1, LRRC37B, PGBD4, ZKSCAN8, CCDC200, TUBGCP4, TEX22, FAM117A, SMARCC2, GPSM1, MYO9B, IFFO1, MEX3B, NCKAP5L, GOLGA8T, CELF2, GOLGA8Q, ZNF609,
MADD, ZKSCAN7, RFX7, ZNF221, UNK, STK10, C20orf203, TEX52, GATAD2B, MED12, HMBOX1, CCDC88A, KCNAB2, PRR3, ATG16L2, KRABD2, ZNF445, ZNF333, ANKRD28, NFE2, CLCN7, ZNF70, ZKSCAN2, ZEB2, CYB5R5,
SPNS3, TSSK4, MPHOSPH9, CLCN6, TCEANC2, SEC31B, CHST12, DBF4B, MYEF2, MSI2, PHF21A, FAM193A, STRADA, FAM78A, FAM186B, TP53BP1, ZNF346, MAN2A2, RNF220, ZNF382, ZNF8, NRROS, GOLGA8R, ZNF439, ARHGEF6,
KDM2B, PLCB2, CARD8, DISC1, GOLGA8K, IP6K1, RNF24, C11orf21, ATP6V0A2, SUGP2, PFAS, CCDC62, ZNF660, TGFBRAP1, GOLGA8O, EP400, KMT2D, ZC3H10, ZKSCAN4, TSPAN32, FAM216A, SPN, CHST11, PIKFYVE, DENND4B

Gene set: KDM2B-DT
